# bernard-soulier syndrome

Organism: Homo sapiens
Source: Harmonizome dataset DISEASES Text-mining Gene-Disease Association Evidence Scores
Set type: disease
Association: gene-disease associations from automated text-mining of biomedical literature
Measurement: association by text-mining

OMIM mapping confirmed by DO. [SN]. (Human Disease Ontology, DOID_2217)

Genes (57):
GP9, VWF, GP1BA, ITGA2B, GP1BB, MYH9, ITGB3, F8, F2R, ANKRD26, GP5, POU2F3, FERMT3, MED29, F7, HLA-DPA1, HPSE2, ANO6, LPO, F2, SEPTIN5, NFE2, THPO, F3, VPS33B,
AK2, CD9, NDE1, RAP1B, CD36, LCP2, ITGA2, MPL, GP6, SELP, LGALS8, PLCG2, F5, ENO3, SRRM1, COX5A, GPX2, SCARB2, ZFPM1, BACE2, SCARB1, FPR1, FN1, FLNA, PRDX6,
THBS1, TBXA2R, RUNX1, FXYD5, HADHA, CD47, PPBP
